# Thioredoxin domain

Organism: Homo sapiens
Source: Harmonizome dataset InterPro Predicted Protein Domain Annotations
Set type: protein domain
Association: protein-protein domain associations by sequence similarity to domain signatures
Measurement: association by computational motif search

Genes (30):
- TXNDC11 (thioredoxin domain containing 11)
- TXNDC16 (thioredoxin domain containing 16)
- QSOX1 (quiescin sulfhydryl oxidase 1)
- PDIA2 (protein disulfide isomerase family A member 2)
- TXNDC9 (thioredoxin domain containing 9)
- DNAJC10 (DnaJ heat shock protein family (Hsp40) member C10)
- TXNDC8 (thioredoxin domain containing 8)
- GLRX3 (glutaredoxin 3)
- ERP44 (endoplasmic reticulum protein 44)
- PDIA5 (protein disulfide isomerase family A member 5)
- PDIA6 (protein disulfide isomerase family A member 6)
- TMX1 (thioredoxin related transmembrane protein 1)
- QSOX2 (quiescin sulfhydryl oxidase 2)
- TMX3 (thioredoxin related transmembrane protein 3)
- TUSC3 (tumor suppressor candidate 3)
- TXNDC5 (thioredoxin domain containing 5)
- NME8 (NME/NM23 family member 8)
- TMX2 (thioredoxin related transmembrane protein 2)
- PDIA3 (protein disulfide isomerase family A member 3)
- PDILT (protein disulfide isomerase like, testis expressed)
- TXNL1 (thioredoxin like 1)
- NME9 (NME/NM23 family member 9)
- TXN2 (thioredoxin 2)
- PDIA4 (protein disulfide isomerase family A member 4)
- TXNDC15 (thioredoxin domain containing 15)
- DNAJC16 (DnaJ heat shock protein family (Hsp40) member C16)
- TXNDC2 (thioredoxin domain containing 2)
- TMX4 (thioredoxin related transmembrane protein 4)
- P4HB (prolyl 4-hydroxylase subunit beta)
- TXN (thioredoxin)

Link: https://www.ebi.ac.uk/interpro/entry/IPR013766
